# acyltransferase activity, acyl groups converted into alkyl on transfer

Organism: Xenopus laevis
Source: Gene Ontology annotations
Aspect: molecular function
Evidence codes: IEA electronic annotation

Catalysis of the transfer of an acyl group from one compound (donor) to another (acceptor), with the acyl group being converted into alkyl on transfer.

Genes annotated directly: enables, IEA (4):
- acly.S (ATP citrate lyase S homeolog)
- cs.L (citrate synthase L homeolog)
- cs.S (citrate synthase S homeolog)
- acly.L (ATP citrate lyase L homeolog)

Further genes annotated to more specific terms (3):
hmgcs1.L, clybl.L, hmgcs1.S

Identifier: GO:0046912
Synonyms: acyltransferase, acyl groups converted into alkyl on transfer; transferase activity, transferring acyl groups, acyl groups converted into alkyl on transfer
Parent terms: is a acyltransferase activity
Child terms with annotated genes: ATP citrate synthase activity (2); hydroxymethylglutaryl-CoA synthase activity (2); malate synthase activity (1); citrate synthase activity (2)
